GO term: bis(5'-nucleosyl)-tetraphosphatase activity
Species: Xenopus laevis
Database: Gene Ontology annotations
Description: Catalysis of the hydrolysis of P(1),P(4)-bis(5'-nucleosyl)tetraphosphate into two nucleotides.
Identifier: GO:0008796
Parent terms: is a pyrophosphatase activity
Child terms with annotated genes: bis(5'-nucleosyl)-tetraphosphatase (asymmetrical) activity (1)
Aspect: molecular function
Evidence codes: IEA electronic annotation

Genes annotated directly (1):
- nudt2.S (nudix hydrolase 2 S homeolog): enables, IEA
